GO term: histone H3R17 methyltransferase activity
Species: Caenorhabditis elegans
Database: Gene Ontology annotations
Description: Catalysis of the reaction: S-adenosyl-L-methionine + (histone H3)-arginine (position 17) = S-adenosyl-L-homocysteine + (histone H3)-N-methyl-arginine (position 17). This reaction is the addition of a methyl group to the arginine residue at position 17 of histone H3.
Identifier: GO:0035642
Synonyms: histone methylase activity (H3-R17 specific); histone methyltransferase activity (H3-R17 specific); histone-arginine N-methyltransferase activity (H3-R17 specific); histone-H3R17 methyltransferase activity
Parent terms: is a protein-arginine N-methyltransferase activity; is a histone H3 methyltransferase activity
Aspect: molecular function
Evidence codes: IBA biological aspect of ancestor

Genes annotated directly (1):
- F22B7.9 (uncharacterized protein): enables, IBA
